Organism: Homo sapiens
Source: Harmonizome dataset GO Biological Process Annotations 2023
Set type: biological process
Association: gene-biological process associations from curated gene annotations
Measurement: association by literature curation

Genes (9):
- GRHL2 (grainyhead like transcription factor 2)
- BAZ2A (bromodomain adjacent to zinc finger domain 2A)
- MYC (MYC proto-oncogene, bHLH transcription factor)
- SMARCA5 (SNF2 related chromatin remodeling ATPase 5)
- KMT2A (lysine methyltransferase 2A)
- MPHOSPH8 (M-phase phosphoprotein 8)
- MECP2 (methyl-CpG binding protein 2)
- DNMT3L (DNA methyltransferase 3 like)
- WT1 (WT1 transcription factor)

Set: regulation of DNA methylation
Any process that modulates the frequency, rate or extent of the covalent transfer of a methyl group to either N-6 of adenine or C-5 or N-4 of cytosine. (Gene Ontology, GO_0044030)
Link: http://amigo.geneontology.org/amigo/term/GO_0044030
